Compound: Brecanavir
Species: Homo sapiens
Database: DSigDB
Evidence: ChEMBL activity

Targets (1):
- ABCB1 (ATP binding cassette subfamily B member 1)
